Set: CAL-72
Species: Homo sapiens
Database: Harmonizome dataset Sanger Dependency Map Cancer Cell Line Proteomics
Description: cell line derived from Osteosarcoma Tumour (Cell Model Passports, SIDM00930)
Link: https://cellmodelpassports.sanger.ac.uk/passports/SIDM00930
Set type: cell line
Association: gene-cell line associations by differential expression of genes across cell lines
Measurement: protein expression by mass spectrometry

Higher abundance (100):
ABCD3 ACTG1P22 AK5 ALG13 ANKHD1 AP2S1 AQR ARHGAP23 ATG9A AUP1 BAG2 BTN2A1 CACNA2D2 CEBPB CEPT1 CHCHD3 CWC22 CYBRD1 DDX10 DDX27 DDX52 DDX54 DERL1 DHX33 DIMT1
EBNA1BP2 EEIG2 F5 FASTKD5 FN1 FN3KRP FTSJ3 GCLC GEMIN6 GIT2 GPC3 GTPBP4 HAX1 HMGN4 HSBP1 IMP3 IMP4 ITIH2 JAGN1 LDAH LYAR MAPRE2 MBLAC2 MIR3179-1 MLF2
MRI1 MYOF NCAPH2 NEXN NOC3L NOC4L NOP2 NOTCH2 NPC1 NPR2 PALS2 PCLO PECAM1 PI4K2A PML PREB RAB23 RAB8B RAP1A RBM19 RFC1 RPS19P3 RRP36 RRP8 RRP9
SCAP SCFD2 SEC22B SEC61A1 SEC63 SIGMAR1 SLC4A7 SNTB1 SOD2 SRFBP1 STARD3NL STEAP3 TBL3 TMEM11 TMEM192 TMEM214 TMEM33 TMEM65 USP36 UTP18 UTP23 WDR36 XPO5 ZFP91 ZNF106

Lower abundance (99):
- CDKN2C (cyclin dependent kinase inhibitor 2C)
- RPSA (ribosomal protein SA)
- PTGES3 (prostaglandin E synthase 3)
- ORC2 (origin recognition complex subunit 2)
- DENR (density regulated re-initiation and release factor)
- RPS21 (ribosomal protein S21)
- SARNP (SAP domain containing ribonucleoprotein)
- SRSF5 (serine and arginine rich splicing factor 5)
- STAMBP (STAM binding protein)
- TALDO1 (transaldolase 1)
- SPC24 (SPC24 component of NDC80 kinetochore complex)
- NACA (nascent polypeptide associated complex subunit alpha)
- RBM5 (RNA binding motif protein 5)
- GNG10 (G protein subunit gamma 10)
- NIT2 (nitrilase family member 2)
- GPI (glucose-6-phosphate isomerase)
- ALDOA (aldolase, fructose-bisphosphate A)
- ANP32B (acidic nuclear phosphoprotein 32 family member B)
- YWHAZ (tyrosine 3-monooxygenase/tryptophan 5-monooxygenase activation protein zeta)
- BCCIP (BRCA2 and CDKN1A interacting protein)
- PCNA (proliferating cell nuclear antigen)
- PCBP2 (poly(rC) binding protein 2)
- RPS20 (ribosomal protein S20)
- SCYL1 (SCY1 like pseudokinase 1)
- RPS7 (ribosomal protein S7)
- TIPRL (TOR signaling pathway regulator)
- TPT1 (tumor protein, translationally-controlled 1)
- RPS28 (ribosomal protein S28)
- ADH5 (alcohol dehydrogenase 5 (class III), chi polypeptide)
- PSMA7 (proteasome 20S subunit alpha 7)
- VPS41 (VPS41 subunit of HOPS complex)
- LOC646034
- CCDC124 (coiled-coil domain containing 124)
- PAIP1 (poly(A) binding protein interacting protein 1)
- NFKB1 (nuclear factor kappa B subunit 1)
- PDCD10 (programmed cell death 10)
- SEC24C (SEC24 homolog C, COPII component)
- USP14 (ubiquitin specific peptidase 14)
- EEF1G (eukaryotic translation elongation factor 1 gamma)
- PEBP1 (phosphatidylethanolamine binding protein 1)
- TRMT112 (tRNA methyltransferase activator subunit 11-2)
- UBAP2L (ubiquitin associated protein 2 like)
- HYDIN (HYDIN axonemal central pair apparatus protein)
- COMMD9 (COMM domain containing 9)
- PFDN5 (prefoldin subunit 5)
- BRCC3 (BRCA1/BRCA2-containing complex subunit 3)
- CCDC12 (coiled-coil domain containing 12)
- TFG (trafficking from ER to golgi regulator)
- EIF4G2 (eukaryotic translation initiation factor 4 gamma 2)
- GSTP1 (glutathione S-transferase pi 1)
- PARK7 (Parkinsonism associated deglycase)
- GDI2 (GDP dissociation inhibitor 2)
- AP3D1 (adaptor related protein complex 3 subunit delta 1)
- EIF3C (eukaryotic translation initiation factor 3 subunit C)
- CSTB (cystatin B)
- PSME1 (proteasome activator subunit 1)
- LRRC57 (leucine rich repeat containing 57)
- RPL11 (ribosomal protein L11)
- GMEB1 (glucocorticoid modulatory element binding protein 1)
- YWHAG (tyrosine 3-monooxygenase/tryptophan 5-monooxygenase activation protein gamma)
- FIS1 (fission, mitochondrial 1)
- SET (SET nuclear proto-oncogene)
- YWHAB (tyrosine 3-monooxygenase/tryptophan 5-monooxygenase activation protein beta)
- LARP4B (La ribonucleoprotein 4B)
- PRCC (proline rich mitotic checkpoint control factor)
- CNBP (CCHC-type zinc finger nucleic acid binding protein)
- COPS5 (COP9 signalosome subunit 5)
- NME2 (NME/NM23 nucleoside diphosphate kinase 2)
- EWSR1 (EWS RNA binding protein 1)
- MAFA (MAF bZIP transcription factor A)
- CDK7 (cyclin dependent kinase 7)
- RAB28 (RAB28, member RAS oncogene family)
- TRBV7-1 (T cell receptor beta variable 7-1 (non-functional))
- RBM3 (RNA binding motif protein 3)
- PEX19 (peroxisomal biogenesis factor 19)
- CFL1 (cofilin 1)
- NUTF2 (nuclear transport factor 2)
- ABCB6 (ATP binding cassette subfamily B member 6 (LAN blood group))
- TXNDC17 (thioredoxin domain containing 17)
- EIF4G1 (eukaryotic translation initiation factor 4 gamma 1)
- EIF4H (eukaryotic translation initiation factor 4H)
- EIF4B (eukaryotic translation initiation factor 4B)
- RNA5SP229 (RNA, 5S ribosomal pseudogene 229)
- MORF4L2 (mortality factor 4 like 2)
- EML6 (EMAP like 6)
- SRRM1 (serine and arginine repetitive matrix 1)
- NUDT5 (nudix hydrolase 5)
- MOB4 (MOB family member 4, phocein)
- HNRNPF (heterogeneous nuclear ribonucleoprotein F)
- CDK5RAP1 (CDK5RAP1 mitochondrial tRNA methylthiotransferase)
- VPS26A (VPS26 retromer complex component A)
- EEF1D (eukaryotic translation elongation factor 1 delta)
- UNC13D (unc-13 homolog D)
- SUMO2 (small ubiquitin like modifier 2)
- HMGB1 (high mobility group box 1)
- CAPN1 (calpain 1)
- EZR (ezrin)
- WASF2 (WASP family member 2)
- TFAP2A (transcription factor AP-2 alpha)
